Disease: Friedreich ataxia 1
Species: Caenorhabditis elegans
Database: Alliance of Genome Resources disease annotations
Description: A Friedreich ataxia that has material basis in homozygous or compound heterozygous mutation in FXN on 9q21.1.
Identifier: DOID:0111218
Synonyms: FA1; FRDA; FRDA1; FXN-related disorder; FXN-RELATED DISORDERS
Parent terms: is a Friedreich ataxia
Evidence codes: IEA electronic annotation

Associated genes (1):
- frh-1 (Frataxin, mitochondrial): implicated via orthology, IEA based on FXN (Hsa), fh (Dme)
